# MULTIPLE PTERYGIUM SYNDROME, LETHAL TYPE

Organism: Homo sapiens
Source: DisGeNET, all sources
Class: Disease or Syndrome

Score 0.3 or more (6):
CHRNG, CHRNA1, CHRND, NEB, RYR1, RAPSN

Score below 0.1, mostly text-mined (2):
- GBE1 (1,4-alpha-glucan branching enzyme 1)
- TPM2 (tropomyosin 2)

UMLS: C1854678
